Set: C7orf50
Species: Homo sapiens
Database: Enrichr library huMAP
Set type: proteins that physically interact with the named protein or belong to its complex
Resource: http://proteincomplexes.org/

Genes (67):
BOP1, BRIX1, CCDC137, DDX21, DDX24, DDX27, DDX31, DDX56, DHX30, DKC1, EBNA1BP2, FTSJ3, FYTTD1, GAR1, GLYR1, GNL3, GTPBP4, GZF1, HERC5, IMP3, IMP4, KRI1, LARP1, LARP7, LIN28B,
LLPH, LYAR, MOV10, MRTO4, MYBBP1A, MYEF2, NIP7, NKRF, NOC3L, NOL12, NOP16, NOP53, NOP56, NSA2, NSD2, PABPC4, PES1, POP1, PURA, RBM28, RBM34, REXO4, RPF2, RPL15, RPL17,
RPL26, RPL26L1, RPL36A, RPS13, RPS24, RRP8, RRP9, RRS1, SF3B2, STAU2, SURF6, TENT4B, TTF1, UPF1, ZC3HAV1, ZNF512, ZNF771
